pyruvate transport
Danio rerio, Gene Ontology annotations

The directed movement of pyruvate into, out of or within a cell, or between cells, by means of some agent such as a transporter or pore.

Identifier: GO:0006848
Parent terms: is a monocarboxylic acid transport
Child terms with annotated genes: pyruvate transmembrane transport (2)
Aspect: biological process
Evidence codes: IDA direct assay

Genes annotated directly (1):
- slc5a8l (solute carrier family 5 member 8, like): involved in, IDA PMID:17255103

Further genes annotated to more specific terms (2):
mpc1 mpc2a
